Organism: Homo sapiens
Source: Harmonizome dataset DrugBank Drug Targets
Set type: drug
Association: protein-drug associations by manual literature curation
Measurement: association by literature curation

Genes (1):
CYP2C8

Set: Metronidazole
A member of the class of imidazoles substituted at C-1, -2 and -5 with 2-hydroxyethyl, nitro and methyl groups respectively. It has activity against anaerobic bacteria and protozoa, and has a radiosensitising effect on hypoxic tumour cells. It may be given by mouth in tablets, or as the benzoate in an oral suspension. The hydrochloride salt can be used in intravenous infusions. Metronidazole is a prodrug and is selective for anaerobic bacteria due to their ability to intracellularly reduce the nitro group of metronidazole to give nitroso-containing intermediates. These can covalently bind to DNA, disrupting its helical structure, inducing DNA strand breaks and inhibiting bacterial nucleic acid synthesis, ultimately resulting in bacterial cell death. (Chemical Entities of Biological Interest Ontology, CHEBI_6909)
Link: http://www.drugbank.ca/drugs/DB00916
